Organism: Homo sapiens
Source: Human Phenotype Ontology gene annotations

Genes with this phenotype in their diseases (4):
- ASXL1 (ASXL transcriptional regulator 1): Systemic mastocytosis with associated hematologic neoplasm (ORPHA:98849, occasional)
- KIT (KIT proto-oncogene, receptor tyrosine kinase): Systemic mastocytosis with associated hematologic neoplasm (ORPHA:98849, occasional)
- SRSF2 (serine and arginine rich splicing factor 2): Systemic mastocytosis with associated hematologic neoplasm (ORPHA:98849, occasional)
- TET2 (tet methylcytosine dioxygenase 2): Systemic mastocytosis with associated hematologic neoplasm (ORPHA:98849, occasional)

Phenotype: Increased total basophil count
Abnormal increase of absolute number of basophils in the blood, per microliter, compared to a reference range for a given sex and age-group.
Identifier: HP:0031807
Synonyms: Basophilia; Increased basophil count
Parent terms: is a Abnormal total basophil count
